# Serous surface papillary carcinoma

Organism: Homo sapiens
Source: DisGeNET, all sources
Class: Neoplastic Process

Score below 0.1, mostly text-mined (14):
- CALB2 (calbindin 2)
- CEACAM5 (CEA cell adhesion molecule 5)
- CEACAM3 (CEA cell adhesion molecule 3)
- CEACAM7 (CEA cell adhesion molecule 7)
- CLDN4 (claudin 4)
- DES (desmin)
- ESR1 (estrogen receptor 1)
- MCAM (melanoma cell adhesion molecule)
- PSG2 (pregnancy specific beta-1-glycoprotein 2)
- THBD (thrombomodulin)
- PAX8 (paired box 8)
- PRAME (PRAME nuclear receptor transcriptional regulator)
- EHF (ETS homologous factor)
- IMP3 (IMP U3 small nucleolar ribonucleoprotein 3)

UMLS: C0334361
